Relations of Homo sapiens CPA6 in MSigDB transcription factor motif sets, through Pathway Commons

CPA6 has its expression controlled by BACH2; FOXA1; JUN; NFE2; REPIN1.